IKZF1 (Homo sapiens): relations recorded in curated interaction databases

IKZF1 interacts with ACIN1 (BioGRID) [PMID 35583604]; ACTG1 (BioGRID) [PMID 35583604]; ACTL6A (BioGRID) [PMID 35583604]; AEN (IntAct/BioGRID) [PMID 25416956]; AIRIM (IntAct/BioGRID) [PMID 25416956, 32296183]; ALB (BioGRID) [PMID 35583604]; ALKBH3 (IntAct/BioGRID) [PMID 25416956, 29892012, 31515488]; ANKRD11 (IntAct/BioGRID) [PMID 24722188]; ANKRD27 (IntAct/BioGRID) [PMID 28514442]; ANKRD36 (BioGRID) [PMID 32296183]; AP1M1 (IntAct/BioGRID) [PMID 25416956, 32296183]; AP2M1 (IntAct/BioGRID/HPRD) [PMID 16189514]; APPBP2 (IntAct/BioGRID) [PMID 28514442, 33961781]; ARMC7 (IntAct/BioGRID) [PMID 25416956]; ARMC8 (IntAct/BioGRID) [PMID 28514442]; ATG16L1 (BioGRID) [PMID 30196744]; ATOSB (IntAct/BioGRID) [PMID 21516116, 25416956, 29892012, 31515488, 32296183]; ATXN1 (HPRD) [PMID 16713569]; BARD1 (IntAct/BioGRID) [PMID 32296183]; BCL2L2 (IntAct) [PMID 27107012]; BCL2L2-PABPN1 (IntAct) [PMID 27107012]; BTBD1 (IntAct/BioGRID) [PMID 28514442, 33961781]; BTBD2 (BioGRID) [PMID 33961781]; BUB3 (BioGRID) [PMID 35583604]; BYSL (IntAct/BioGRID) [PMID 25416956, 32296183].
IKZF1 interacts with C1orf174 (IntAct/BioGRID) [PMID 25416956, 31515488, 32296183]; C8orf33 (IntAct/BioGRID) [PMID 25416956, 32296183]; CACNA1C (BioGRID) [PMID 35583604]; CBFB (BioGRID) [PMID 30760870, 35583604]; CBX3 (BioGRID) [PMID 35583604]; CBX8 (IntAct/BioGRID) [PMID 25416956, 32296183]; CCDC185 (IntAct/BioGRID) [PMID 32296183]; CCDC40 (BioGRID) [PMID 33961781]; CCND1 (BioGRID) [PMID 21654808]; CDC7 (IntAct/BioGRID) [PMID 32296183]; CDK2AP2 (IntAct/BioGRID) [PMID 21900206]; CDKL3 (IntAct/BioGRID) [PMID 32296183]; CEP57L1 (IntAct/BioGRID) [PMID 25416956]; CEP78 (BioGRID) [PMID 33961781]; CHD3 (IntAct/BioGRID/HPRD) [PMID 10204490, 28514442, 30760870, 33961781, 35583604]; CHD4 (IntAct/BioGRID) [PMID 11003653, 12015313, 28514442, 30760870, 33961781, 35583604]; CKS1B (IntAct/BioGRID) [PMID 25416956, 32296183]; CORO1A (BioGRID) [PMID 35583604]; CPSF1 (BioGRID) [PMID 35583604]; CRBN (IntAct/DIP/BioGRID) [PMID 24292623, 24292625, 24328678, 26183205, 26990986, 27329811 and 8 more]; CSNK1G1 (IntAct/BioGRID) [PMID 21900206]; CTBP1 (IntAct/BioGRID/HPRD) [PMID 10766745, 21900206, 24722188, 25416956, 27107012]; CTBP2 (IntAct/BioGRID) [PMID 21516116, 25416956, 28514442, 32296183, 33961781]; CTSD (BioGRID) [PMID 35583604]; CUL2 (IntAct/BioGRID) [PMID 28514442, 33961781].
IKZF1 interacts with CUL4A (DIP) [PMID 24292623]; CWF19L2 (IntAct/BioGRID) [PMID 32296183]; DCAF6 (BioGRID) [PMID 36688959]; DCD (BioGRID) [PMID 35583604]; DCPS (BioGRID) [PMID 29478914]; DCX (IntAct/BioGRID) [PMID 21516116, 25416956, 32296183]; DDB1 (DIP/BioGRID) [PMID 24292623, 27338790]; DDX17 (BioGRID) [PMID 35583604]; DDX21 (BioGRID) [PMID 35583604]; DDX41 (BioGRID) [PMID 35583604]; DDX5 (BioGRID) [PMID 35583604]; DDX6 (IntAct/BioGRID) [PMID 25416956, 32296183]; DHX9 (BioGRID) [PMID 35583604]; DYRK2 (IntAct/BioGRID) [PMID 25416956]; EEF1A1 (BioGRID) [PMID 35583604]; EEF1D (BioGRID) [PMID 35583604]; EEF1G (BioGRID) [PMID 35583604]; EFTUD2 (BioGRID) [PMID 35583604]; ELOB (BioGRID) [PMID 35583604]; ENO1 (BioGRID) [PMID 35583604]; FAM161A (IntAct/BioGRID) [PMID 25416956]; FAM50B (IntAct/BioGRID) [PMID 21516116, 25416956]; FAM74A4 (IntAct/BioGRID) [PMID 25416956]; FAM74A6 (IntAct) [PMID 25416956]; FBL (BioGRID) [PMID 35583604].
IKZF1 interacts with FGF12 (IntAct/BioGRID) [PMID 25416956]; FHL2 (IntAct/BioGRID) [PMID 32296183]; FOXC1 (BioGRID) [PMID 34551306]; FOXK1 (IntAct/BioGRID) [PMID 28514442, 33961781]; FOXK2 (IntAct/BioGRID) [PMID 28514442, 33961781]; FOXP1 (BioGRID) [PMID 27588474]; FRMD6 (IntAct/BioGRID) [PMID 25416956, 32296183]; FUBP1 (BioGRID) [PMID 35583604]; GALC (IntAct/BioGRID) [PMID 28514442, 33961781]; GAPDH (BioGRID) [PMID 35583604]; GATA1 (BioGRID) [PMID 19114560]; GATAD2A (IntAct/BioGRID) [PMID 28514442, 35583604]; GATAD2B (IntAct/BioGRID) [PMID 28514442]; GID4 (BioGRID) [PMID 33961781]; GLRX3 (IntAct/BioGRID) [PMID 25416956]; GMCL2 (IntAct/BioGRID) [PMID 21516116, 25416956]; GTF2B (BioGRID/HPRD) [PMID 11959865]; H1-2 (BioGRID) [PMID 35583604]; H1-3 (BioGRID) [PMID 35583604]; H1-4 (BioGRID) [PMID 35583604]; H1-5 (BioGRID) [PMID 35583604]; HDAC1 (IntAct/BioGRID/HPRD) [PMID 10204490, 10357820, 12015313, 23752268, 30760870, 35583604]; HDAC11 (IntAct/BioGRID) [PMID 23752268]; HDAC2 (BioGRID/HPRD) [PMID 10204490, 10357820, 12015313, 30760870, 35583604]; HDAC3 (BioGRID) [PMID 12015313].
IKZF1 interacts with HDAC4 (BioGRID) [PMID 12015313]; HDAC5 (BioGRID) [PMID 12015313]; HDAC7 (BioGRID) [PMID 12015313]; HMGA1 (BioGRID) [PMID 35583604]; HMGB1 (BioGRID) [PMID 35583604]; HMGN2 (BioGRID) [PMID 35583604]; HNRNPA1 (BioGRID) [PMID 35583604]; HNRNPA2B1 (BioGRID) [PMID 35583604]; HNRNPA3 (BioGRID) [PMID 35583604]; HNRNPK (BioGRID) [PMID 35583604]; HNRNPL (BioGRID) [PMID 35583604]; HNRNPM (BioGRID) [PMID 35583604]; HNRNPU (BioGRID) [PMID 35583604]; HSD17B4 (IntAct/BioGRID) [PMID 28514442, 33961781]; HSP90AA1 (BioGRID) [PMID 33439458, 35583604]; HSPA5 (BioGRID) [PMID 35583604]; HSPA8 (BioGRID) [PMID 35583604]; HSPA9 (BioGRID) [PMID 35583604]; HSPD1 (BioGRID) [PMID 35583604]; IKZF2 (IntAct/BioGRID/HPRD) [PMID 9560339, 28514442, 33961781, 35583604]; IKZF3 (IntAct/DIP/BioGRID/HPRD) [PMID 9155026, 10204490, 10357820, 10766745, 24292623, 26823144 and 3 more]; IKZF4 (IntAct/BioGRID/HPRD) [PMID 10218586, 10978333, 28514442, 33961781]; IKZF5 (IntAct/BioGRID) [PMID 10978333, 27107012, 28514442, 30217970, 33961781]; ILF2 (BioGRID) [PMID 35583604]; ILF3 (BioGRID) [PMID 35583604].
IKZF1 interacts with IRF9 (HPRD) [PMID 12659632]; ISCU (IntAct/BioGRID) [PMID 25416956]; KAT5 (IntAct) [PMID 30886144]; KDM1A (BioGRID) [PMID 35583604]; KHDRBS1 (BioGRID) [PMID 35583604]; KHSRP (BioGRID) [PMID 35583604]; KIF9 (IntAct/BioGRID) [PMID 25416956]; KLHDC10 (IntAct/BioGRID) [PMID 28514442, 33961781]; KLHDC3 (IntAct/BioGRID) [PMID 28514442, 33961781]; KPNA2 (BioGRID) [PMID 35583604]; KRT77 (BioGRID) [PMID 35583604]; KRT85 (BioGRID) [PMID 35583604]; LDHA (BioGRID) [PMID 35583604]; LHX4 (BioGRID) [PMID 26871637]; LMO1 (IntAct/BioGRID) [PMID 32296183]; LMO2 (IntAct/BioGRID) [PMID 32296183]; LMO3 (IntAct/BioGRID) [PMID 25416956, 32296183]; LMO4 (IntAct/BioGRID) [PMID 32296183]; LSM4 (IntAct/BioGRID) [PMID 25416956]; MAD2L2 (IntAct/BioGRID) [PMID 25416956]; MAEA (BioGRID) [PMID 33961781]; MAGOHB (IntAct/BioGRID) [PMID 32296183]; MAPRE3 (IntAct/BioGRID) [PMID 32296183]; MBD2 (BioGRID) [PMID 30760870, 35583604]; MBD3 (BioGRID) [PMID 30760870].
IKZF1 interacts with MCRS1 (IntAct/BioGRID) [PMID 25416956, 28514442, 32296183, 33961781]; MEOX2 (BioGRID) [PMID 32296183]; MIB2 (IntAct/BioGRID) [PMID 28514442, 33961781]; MKI67 (BioGRID) [PMID 35583604]; MKLN1 (IntAct/BioGRID) [PMID 28514442, 33961781]; MORF4L1 (IntAct/BioGRID) [PMID 25416956, 27107012]; MORF4L2 (IntAct/BioGRID) [PMID 25416956]; MOS (IntAct/BioGRID) [PMID 32296183]; MPPED2 (IntAct/BioGRID) [PMID 21516116]; MTA1 (IntAct/BioGRID) [PMID 25416956, 28514442, 30760870, 33961781, 35583604]; MTA2 (IntAct/BioGRID) [PMID 28514442, 33961781, 35583604]; MTA3 (IntAct/BioGRID) [PMID 28514442, 33961781]; NCL (BioGRID) [PMID 35583604]; NCOR2 (BioGRID) [PMID 11959865]; NEK6 (IntAct/BioGRID) [PMID 25416956]; NFATC1 (BioGRID) [PMID 27637333]; NFATC2 (BioGRID) [PMID 27637333]; NFS1 (IntAct/BioGRID) [PMID 28514442]; NFYA (HPRD) [PMID 12659632]; NHP2 (BioGRID) [PMID 35583604]; NME7 (IntAct/BioGRID) [PMID 27107012, 32296183]; NOC4L (IntAct/BioGRID) [PMID 25416956]; NOLC1 (BioGRID) [PMID 35583604]; NONO (BioGRID) [PMID 35583604]; NOTCH1 (IntAct/BioGRID) [PMID 23022380].
IKZF1 interacts with NPM1 (BioGRID) [PMID 35583604]; NR2C2 (BioGRID) [PMID 30463901]; NUDT21 (IntAct/BioGRID) [PMID 21900206, 32296183, 35583604]; PARP1 (BioGRID) [PMID 35583604]; PAX5 (BioGRID) [PMID 27588474]; PIAS2 (IntAct/BioGRID) [PMID 32296183]; PIN1 (IntAct/BioGRID) [PMID 25416956, 32296183]; PKM (BioGRID) [PMID 35583604]; PNKP (IntAct/BioGRID) [PMID 25416956, 32296183]; POC1A (IntAct/BioGRID) [PMID 28514442, 33961781]; POC1B (BioGRID) [PMID 33961781]; POTEF (BioGRID) [PMID 33961781]; POTEI (IntAct/BioGRID) [PMID 28514442, 33961781]; PPIA (BioGRID) [PMID 35583604]; PPL (IntAct/BioGRID) [PMID 32296183]; PPP1CA (BioGRID) [PMID 35583604]; PPP2R5A (BioGRID) [PMID 35583604]; PRDX1 (BioGRID) [PMID 35583604]; PRKAA2 (IntAct/BioGRID) [PMID 32296183]; PRKAB2 (IntAct/BioGRID) [PMID 24722188, 25416956]; PRPF18 (IntAct/BioGRID) [PMID 32296183]; PRPF19 (BioGRID) [PMID 35583604]; PSIP1 (BioGRID) [PMID 35583604]; PSMA1 (IntAct/BioGRID) [PMID 25416956]; PSMA4 (IntAct/BioGRID) [PMID 25416956, 32296183].
IKZF1 interacts with PTBP1 (BioGRID) [PMID 35583604]; QARS1 (IntAct/BioGRID) [PMID 32296183]; RAD51D (IntAct/BioGRID) [PMID 21516116, 25416956, 25910212, 31515488]; RANBP10 (IntAct/BioGRID) [PMID 28514442, 33961781]; RARA (BioGRID) [PMID 35583604]; RBBP4 (BioGRID) [PMID 10204490, 30760870, 35583604]; RBBP7 (BioGRID) [PMID 30760870, 35583604]; RBBP8 (BioGRID/HPRD) [PMID 11959865]; RBM25 (BioGRID) [PMID 35583604]; RBM43 (IntAct/BioGRID) [PMID 32296183]; RBMX (BioGRID) [PMID 35583604]; RIGI (BioGRID) [PMID 32513696]; RMND5A (IntAct/BioGRID) [PMID 28514442, 33961781]; RNF4 (IntAct/BioGRID) [PMID 32296183]; RNF6 (BioGRID) [PMID 26871637]; RPL12 (BioGRID) [PMID 35583604]; RPL13 (BioGRID) [PMID 35583604]; RPL23 (BioGRID) [PMID 35583604]; RPL23A (BioGRID) [PMID 35583604]; RPL24 (BioGRID) [PMID 35583604]; RPL28 (BioGRID) [PMID 35583604]; RPL36A (BioGRID) [PMID 35583604]; RPL5 (BioGRID) [PMID 35583604]; RPLP2 (BioGRID) [PMID 35583604]; RPS11 (BioGRID) [PMID 35583604].
IKZF1 interacts with RPS14 (BioGRID) [PMID 35583604]; RPS2 (BioGRID) [PMID 35583604]; RPS24 (BioGRID) [PMID 35583604]; RPS25 (BioGRID) [PMID 35583604]; RPS27A (DIP) [PMID 24292623]; RPS7 (BioGRID) [PMID 35583604]; RUNX1 (BioGRID) [PMID 30760870]; RUNX3 (BioGRID) [PMID 30760870]; RUVBL1 (BioGRID) [PMID 35583604]; RUVBL2 (BioGRID) [PMID 35583604]; RWDD2B (IntAct/BioGRID) [PMID 21516116, 25416956]; SAP18 (BioGRID/HPRD) [PMID 10357820, 35583604]; SCNM1 (IntAct/BioGRID) [PMID 25416956, 32296183]; SDCBP (IntAct/BioGRID) [PMID 25416956]; SEPTIN9 (BioGRID) [PMID 35583604]; SFPQ (BioGRID) [PMID 35583604]; SH2D4A (IntAct/BioGRID) [PMID 25416956]; SH3BP2 (BioGRID) [PMID 26002965]; SHFL (IntAct/BioGRID) [PMID 25416956]; SIN3A (BioGRID/HPRD) [PMID 10357820, 11959865, 12015313]; SIN3B (BioGRID/HPRD) [PMID 10357820, 12015313]; SLC25A5 (BioGRID) [PMID 35583604]; SMARCA4 (BioGRID/HPRD) [PMID 10204490]; SMARCC1 (BioGRID) [PMID 35583604]; SMARCD2 (BioGRID) [PMID 30760870, 35583604].
IKZF1 interacts with SMARCE1 (BioGRID) [PMID 11003653]; SNRPA1 (IntAct/BioGRID) [PMID 32296183]; SNRPB (BioGRID) [PMID 35583604]; SNRPD2 (BioGRID) [PMID 35583604]; SNRPE (BioGRID) [PMID 35583604]; SNRPF (IntAct/BioGRID) [PMID 25416956, 32296183]; SNW1 (IntAct/BioGRID) [PMID 25416956]; SPATC1L (IntAct/BioGRID) [PMID 25416956]; STUB1 (BioGRID) [PMID 33439458]; SYNCRIP (BioGRID) [PMID 35583604]; SYT17 (IntAct/BioGRID) [PMID 25416956]; TAF4 (BioGRID) [PMID 35583604]; TAF5 (BioGRID) [PMID 35583604]; TAF6 (BioGRID) [PMID 35583604]; TAF9 (BioGRID) [PMID 35583604]; TBL1XR1 (BioGRID) [PMID 35583604]; TBP (BioGRID/HPRD) [PMID 11959865]; TCEA2 (IntAct/BioGRID) [PMID 32296183]; TDG (BioGRID) [PMID 21988832]; TLE5 (IntAct) [PMID 30886144]; TOP1 (BioGRID) [PMID 35583604]; TRIM21 (BioGRID) [PMID 35583604]; TRIM28 (BioGRID) [PMID 35583604]; TSTD2 (IntAct/BioGRID) [PMID 32296183]; TUBB4B (BioGRID) [PMID 35583604].
IKZF1 interacts with TXK (IntAct/BioGRID) [PMID 32296183]; UBA52 (DIP) [PMID 24292623]; UBB (DIP) [PMID 24292623]; UBC (IntAct/DIP) [PMID 24292623]; UBE2I (IntAct/BioGRID/HPRD) [PMID 16189514, 25416956, 30217970, 32296183]; USP7 (BioGRID) [PMID 35414773]; UTP4 (BioGRID) [PMID 33961781]; WDR26 (IntAct/BioGRID) [PMID 28514442, 33961781]; WDR76 (IntAct/BioGRID) [PMID 28514442, 33961781]; WDTC1 (BioGRID) [PMID 33961781]; WTAP (IntAct/BioGRID) [PMID 25416956, 28514442, 30886144, 32296183, 33961781]; XK (BioGRID) [PMID 35583604]; XRCC6 (BioGRID) [PMID 35583604]; YPEL5 (BioGRID) [PMID 33961781]; ZHX2 (HPRD) [PMID 14659886]; ZMAT2 (IntAct/BioGRID) [PMID 25416956]; ZMYND19 (IntAct/BioGRID) [PMID 28514442, 33961781]; ZNF417 (IntAct/BioGRID) [PMID 25416956, 32296183]; ZNF580 (IntAct/BioGRID) [PMID 32296183]; ZNF581 (IntAct/BioGRID) [PMID 25416956]; ZNF587 (IntAct/BioGRID) [PMID 30886144, 32296183].